Organism: Homo sapiens
Source: Enrichr library Rummagene transcription factors
Set type: gene sets mined from supplementary tables of open-access papers
Resource: https://rummagene.com/

Genes (237):
ABCB10, ADAM19, ALDH2, ALDOA, ANAPC5, ANLN, AOX1, APOBEC3B, APOBEC3D, APOBEC3F, APOBEC3G, APOBEC3H, ARHGAP26, ARHGEF2, ARPC5, ARPP19, ATP8A2, ATXN2, BMAL2, BMP6, BRD2, BTG2, CACNA2D1, CASP7, CBFB,
CCL2, CCNC, CDO1, CEBPG, CEP128, CEP170, CHD4, CHORDC1, CLDN1, CLDN4, CLGN, CLU, CMPK1, CNN3, CNPY2, CNTN1, COL5A2, COX16, CPNE2, CPNE3, CRLS1, CRYAB, CYSTM1, DBI, DCP1B,
DDB2, DDIAS, DDX60, DHRS3, DNAAF2, DNAH11, DNMBP, DOCK5, DUSP3, DUT, EID2, EIF3J, ELMO1, EPHA2, ERI1, ETS1, ETV4, EXOC4, FAM135A, FAM199X, FARSB, FHL1, FILIP1, FIP1L1, FLNC,
FLYWCH1, FN1, FOSL1, FUCA1, FUT8, GADD45A, GCNT2, GGT1, GGT2P, GGT3P, GGTLC1, GGTLC2, GGTLC3, GINS2, GLS, GMFB, GON4L, GSKIP, GSN, GSTM3, HDAC5, HES1, HIP1R, HMOX1, HNMT,
HSPB1, HSPE1, IGFBP5, IMPDH1, INPP5D, ITGB5, JOSD1, JUN, KCTD20, KHDRBS3, KIAA0232, KLK6, KRT7, LETM1, LIF, LIMS1, LIN54, LNX1, LOXL2, LPGAT1, LRRC17, LRRC58, MAN2A2, MAOA, MAP3K12,
MAP3K8, MCC, MCM3AP, MKKS, MMP2, MMP9, MRPL55, MRPS26, MTMR10, MYO1E, NAA50, NADK, NDN, NDRG1, NDRG2, NDUFAF2, NDUFC2, NDUFC2-KCTD14, NDUFS5, NEFL, NETO1, NIT2, NQO1, NTM, OPTN,
P4HA2, PAQR4, PARD6G, PDCD6IP, PDE2A, PDGFRB, PHC1, PHF21A, PITHD1, PLCXD1, PLS1, PMM1, PODXL, PPP2R3B, PRDX3, PROCR, PSMA1, PSMA2, PSMD10, PSMG4, PTMS, PTPRM, RABGGTB, RPL12, RPL17,
RPL23A, RPS15A, RPS27L, RSRC2, SAT1, SERP1, SGTB, SH3KBP1, SH3PXD2B, SLC22A5, SLC25A10, SLC27A5, SLC2A14, SLC2A3, SLC36A4, SLC38A2, SNX16, SNX22, SOWAHC, SOX9, SPPL2A, SRPX, STARD7, STOM, SULT1A1,
SULT1A2, SULT1A3, SULT1A4, SVIP, SYAP1, SYNPO, TAP1, TCF7, TEP1, TFAM, TFCP2L1, TFRC, TGFBI, TGIF1, THSD4, TMEM167A, TNIP1, TRAF3, TRMT10C, TSPO, TTC4, USP14, USP32, USP6, VAT1L,
VEPH1, WDPCP, WTIP, YEATS4, YRDC, YWHAQ, YY1AP1, ZBTB21, ZFP30, ZFX, ZMYND8, ZNF185

Gene list: PMC8850648-Table11.xlsx-KS-DEGs Vs Liu Et Al 2019-Are Listed The 239 DEGs In Common Between The Current Study And The Published RNAseq Data Of NRF1 Overexpression In Human Cells Liu Et Al 2019 NRF1
Study: PMC8850648
